Organism: Macaca mulatta
Source: Gene Ontology annotations
Aspect: cellular component
Evidence codes: IBA biological aspect of ancestor; IEA electronic annotation

Genes annotated directly (2):
- GTF2E1: part of, IEA; IBA
- GTF2E2: part of, IEA; IBA

GO term: transcription factor TFIIE complex
A transcription factor which in humans consists of a complex of two alpha and two beta chains. Recruits TFIIH to the initiation complex and helps activate both RNA polymerase II and TFIIH.
Identifier: GO:0005673
Parent terms: is a RNA polymerase II transcription regulator complex; part of RNA polymerase II, holoenzyme
